Transcription factor: ZNF506 (zinc finger protein 506)
Species: Homo sapiens
Database: ChEA3 tissue library, ovary
Content: genes co-expressed with the factor in samples of this tissue

Co-expressed genes (300):
RPAP2, YIPF4, KIAA1328, BLOC1S6, MIPOL1, ZNF26, NOPCHAP1, WDPCP, SLC35E3, HLA-DQA1, CCDC122, KLRD1, MYLK3, FAM221A, RASEF, SOD2, HNRNPA1P54, AGO3, ASB3, CDKL5, ATP9B, ASTN2, IGHVII-30-43, CCDC125, ODF2L,
FAM241A, ADAMTSL3, SFT2D2, FAM228B, HELB, CLN5, ZBTB8A, TBC1D8B, PCDHA4, METTL2B, SCAI, MPV17L, RP11-814E24.1, MAB21L3, FRK, NECTIN4-AS1, C12orf76, FSIP2, ARMC10, RP11-124L9.2, ACTR3BP2, PDE12, STK33, NUPR1, AL691477.1,
AC007347.1, ADAMTS4, GNRHR2, AC092933.4, CYB5R5, ZNF844, GABPB2, ABCC9, TRIM72, ZNF124, INTU, SSTR2, TMEM45A, AC093826.1, MORC4, ZNF426, PEX26, TCAF2, LRRC57, AL596220.1, ZNF626, OPHN1, ZNF791, BORCS8, AL353898.1,
MTCYBP15, TOGARAM2, SAG, ZNF519, CFAP69, TMEM106B, MTCO1P49, ZBTB25, AC144838.2, DPPA4, MTO1, TMEM212, ZNF101, ZNF585B, KLHL24, MTND2P20, PCSK5, TAF8, RP11-59E19.3, ZNF445, SKINT1L, MROH7, ZNF440, L2HGDH, APOL4,
ZNF493, KANSL1L, EPB41L4A, AC073657.1, ABRAXAS1, MTND2P7, AL354828.2, PHC3, KPNA5, REXO1L1P, ZNF556, MTND2P33, SLC4A1APP2, AC090154.1, CYSLTR1, POU2AF1, LRMDA, PABPC1P12, CCNT2P1, MPTX1, AC131263.1, HINFP, TOR1AIP2, AC018717.2, ZNF546,
RPS6KA5, ZNF737, BTBD7P1, PEAK1, MRPL42, NEFMP1, CTA-369K23.1, C4orf36, AL132640.1, MTND2P22, DMAC2L, AC004824.1, AC004824.2, CT476828.21, CT476828.5, RP11-68D16.2, ZSCAN30, HBP1, SMAD2, NEGR1, FMO10P, ZC3H11D, RP11-111M22.2, ZNF562, PCMTD1,
KYNU, HOOK3, MTND5P17, RP11-740C1.2, NEDD4, NDUFV3, NRSN1, CFAP53P1, LYRM7, ZNF250, CTB-159G17.3, SERTAD4BP, MTND2P4, CYP3A5, MED28, MTND6P15, SENP7, TSPAN10, RP11-189G24.2, ZNF66, ZNF154, CHP2, MTCO3P39, IGHVII-20-3, ZNF397,
AHR, TMEM192, SLC38A6, FGF13, MTND6P14, MTCO1P47, ATP10B, RP11-234B24.5, PLCG2, ORAI2, SLC33A1, ZNF273, ZNF623, AC009060.1, DUX4L19, RP11-74M13.4, ACADSB, ADAM32, ZNF382, RP11-536C10.3, TRAPPC3L, PPP1R26P3, ZNF8, AC008565.1, CCT6B,
EPC1, RILPL2, MPLKIP, THAP5, MTND5P23, ZNF665, ZNF268, RP11-25D10.2, NPM1P40, TRMT9B, MTND6P2, SGO1P2, PPIP5K2, CREBRF, PIPSL, MROH4P, RP11-1217F2.18, RP11-1E11.2, GBP4, MTND6P20, ZNF558, PPEF2, SLC25A16, ATXN3, LCLAT1,
AL645728.1, CARF, RP11-335L23.2, DUX4L17, RICTOR, SEPTIN7P2, RIMBP3, NIBAN3, POU5F2, ZNF383, RP11-1217F2.17, ZNF529, ZNF708, MTND5P24, ZNF7, ICA1L, CBX1P5, AC007326.1, TIGD1, AC009091.1, ZNF829, ZNF19, ZNF431, CTD-2008O4.1, MTND2P19,
CT476828.20, MTND6P25, CACNA1A, ZC3H6, BTBD9, GATAD1, AP4S1, MDM4, ZNF681, CCL5, RP11-362I1.2, MTRFR, MTND2P18, CEP43, PATJ, ZNF627, CASP10, LSAMP, MTND2P15, RNF125, YAF2, ZNF471, ZNF554, MTCO2P33, AC007204.3,
ZNF43, MTND1P24, CFAP74, IFT22, USP33, AC062016.2, NNT, CA5A, SH3YL1, RP11-286N22.8, MTND5P29, EIF2AP4, CYB5R4, LRTOMT, STAG2, CTD-2245F17.3, WBP1LP1, TACC2, MTCYBP12, GK5, SLC1A6, RP11-417J1.3, PUS7L, SSBP2, PABPC1P6
